Transcription factor: TCF3 (transcription factor 3) (part 3 of 4)
Species: Homo sapiens
Database: TFLink, small- and large-scale evidence

Targets, continued:
UBE2D2, CLMN, TUBG2, CACFD1, EIF3F, CDK5R2, CCDC28B, USH1G, TMEM67, CDC6, RPL5, MFSD1, FASTKD3, HEXA, TMED8, HELLS, ERAL1, POLR3C, ACOT13, STK33, GUK1, SCNM1, PGM3, ST13, SIRAL1,
CCSAP, ARSD, TRAPPC4, ZDHHC8, TXNDC16, MYO15A, BAG3, SAG, DYRK1A, PFKP, SFTA2, SLC35B1, DNAJA2, PARP14, TUBA1A, SETD1A, TG, DHRS4, ACSL4, SLC38A6, RNASEH2C, DNAJC28, PICALM, PFKFB2, PLAG1,
ADGRE1, EVC, ZNF572, JMJD1C, DDX17, SLC26A6, RBL1, ARL6IP5, ZNF225, HAPLN3, TFE3, CNIH2, ZNF346, YIPF5, FAM177A1, PRMT5, LSM8, SPP1, CBLL1, RAB22A, AP2M1, LUZP1, BICD2, SF3B2, STRBP,
EIF2S3, CMTM3, GSKIP, DAG1, UQCRQ, MYBBP1A, CHD3, CAPN15, CST3, EXD2, MRI1, CASZ1, TOE1, DGCR6L, TERF1, KLHL6, PTCRA, MAN2A1, STAG1, MYOZ3, GPR37, ZBTB38, FKBP11, DUSP12, PLK5,
VSTM2A, CALCRL, RNF208, BRD3OS, AIP, RBMS1, ATF7IP2, TGM7, CFAP73, TMEM168, TTC31, CRLS1, LZTS3, FOXA3, NEIL2, CFAP298-TCP10L, ZSCAN18, TXNRD2, POFUT1, TNIP1, RPL18, COX20, CACNA2D4, ABL1, ANKRD31,
CABYR, RORA, ATP7B, KRT32, BHLHE41, MRPS18C, HIP1R, SEMA3F, HECA, ERMN, RCOR1, PIK3R3, PRSS53, KLHL3, PPP2R3B, PARD6A, RBM15B, SLC49A3, GP9, SNX25, ATP6V0D1, ARL8B, KDM4D, PIGU, MALSU1,
ADRB1, CCDC181, GARNL3, SEPTIN5, BLOC1S3, TIMM22, TIGD1, CLSTN1, TULP4, OGFOD1, ADARB2, SLC2A3, MPND, C6orf141, DRD3, ATG7, DYNLT5, SAT2, ETFRF1, KLF2, SURF2, KRABD4, L3MBTL2, MFN1, TMEM179,
SCARB2, FAM110A, USP45, ZNF646, ESF1, NDUFA12, OSBPL9, IGKV2D-30, SF3B3, GNRH2, G6PC3, TXNDC9, SNX6, ARHGAP27, RPL4, PET117, ZNF92, LIN7A, SMAD3, DMTF1, SLC25A34, RMDN2, HR, MYLK3, KIAA0513,
XPO4, GNG14, CTSK, TAF5, ARSA, IFT74, TLN2, RPL15, TMEM50B, LRRC61, IL32, TSG101, ALKBH4, FAM171B, LTN1, SMIM13, SOX7, IGLL1, ATP5PF, SAMD3, RNF24, RAB5IF, CCDC106, REST, SSBP2,
HLA-DMA, IFNAR2, ZNF620, JAK2, TM2D1, NOTCH4, RAD50, C5AR2, MRPL14, PGAM1, UNC45A, DARS1, FOXO3, CCDC61, ARNT, ATP5MF, FTO, STOM, ADAD2, PPM1L, ACSS2, RUSC1, ZNF70, FZD1, SPIRE1,
SPINK2, ADAM9, SVBP, ZNF529, NCOR2, PFN1, DHX30, ZFYVE28, LTF, PRXL2A, LRIG2, MSANTD2, CCDC22, LDB3, BANF1, ITSN1, PRSS12, TSPAN7, TIAM2, SAMD4B, RGS1, FSD1, CSTF1, HCFC1, INTS5,
TMEM217, NMB, CREB1, ZFPL1, YEATS2, SEPTIN11, SF3A2, CHPF2, NSUN6, NDUFA7, HYOU1, PKIA, TBC1D10C, SLC35A3, EXOSC1, SLC8A2, ARMC7, OR4C3, EIF3A, HLTF, RGS3, HJV, TAOK3, SPMIP3, MRPL20,
PPIA, NCBP1, ABCA3, DBNL, ZC3H18, EIF3L, NGEF, ATP1A3, PDE1A, ZEB2, SPATA4, MAP7, TINF2, SACK1G, SFN, COG4, ZNF813, LYL1, LIN9, HAAO, TRIP13, DUS3L, LEO1, ACSL1, STPG2,
PLEKHM3, KCNA2, ITPKA, BARD1, ZNF587B, CAAP1, RETREG2, TBX4, PATJ, GID8, AFG2A, SF3B5, ZMYM4, GNL3L, SIGLEC10, CEP135, DNAJC17, IL17C, AHNAK2, SEC13, ZNF570, CTNNA1, FHIP2A, C22orf31, NUCKS1,
SCN8A, SYNPO, ZNF467, OR51E2, TEAD1, MINDY2, CASKIN2, TKFC, DNTTIP1, CNRIP1, ZBED5, STIP1, SH3PXD2B, DZIP1, TLCD4, CDC42BPB, TOMM6, CTNNBL1, TTL, SLC39A3, CACNB3, CDCA2, PRKAB2, MICAL3, ARHGAP24,
KCNN3, CHRNA3, KIF18B, MBD6, ITPRIP, CATSPERD, KRTAP10-8, KLRG2, SLC39A14, FAM151B, SLC25A20, COTL1, SVOPL, HSPB9, PHKG2, TRMT1, TOP2A, CKLF, OCC1, FGF11, BCL7C, IQSEC2, JHY, FPGS, EIF3G,
METTL2A, FBXL18, RPL17-C18orf32, CCDC18, NDUFB8, UGGT1, SPTBN2, FA2H, APIP, EIF3E, TTC21B, ZNHIT2, SAMD9L, GRIFIN, MTPN, METTL25B, CCDC3, LYRM1, AMPD2, HLA-DRB1, PTRH1, ZNF396, TRIM9, PTK7, ORMDL2,
HECTD4, PRAG1, SLC38A10, APOBEC3D, SWI5, KIF9, SAMM50, GMFB, PSMC2, AKT1, RAB3A, PLEKHG6, GPALPP1, TAFA2, BIK, MALRD1, ANAPC15, QPCTL, RAB43, MAVS, CNOT4, FZR1, VIM, GUF1, PI4K2B,
TBC1D25, TMCC3, TRIM62, CAMTA2, SMARCA4, ANO8, TMEM144, ALPK3, SEMG1, RPL14, SIGLEC8, NUP160, ZNG1C, MFSD2A, LRP6, SPICE1, PHOSPHO1, MAK, POMT2, FGD2, BCL6, SLC6A9, TDP1, SLC22A15, PIP5K1A,
ILF2, NDUFB10, KIAA0319L, CHCHD1, EPDR1, PAXIP1, CAV1, TRPM8, STX7, DIXDC1, PMEPA1, IKZF5, PTPN18, CDC7, ZNF425, ZNF432, PCLAF, USP33, SLC25A4, TEX9, KLHDC7A, SRPX, ABI2, UGGT2, SERINC2,
FAF1, NUP43, ZNF594, MFNG, TRAK1, ERG, HIP1, ZNF490, SPESP1, SLC39A1, MRPS25, MFAP3, HIGD1A, FNIP2, TRMT6, ITPKC, ANK2, IGHV3-23, USP1, KNOP1, TBC1D5, CIROP, MICU3, GPATCH2, FDX1,
MAFF, PIK3CD, ANKRD54, TENT5A, RHOBTB2, DENND4A, NHLRC3, TOP6BL, CSNK1G2, LRRC27, GIN1, BHLHA15, RHOB, PRCD, TMEM147, EIF2B2, CYTH4, ZZZ3, SPRY2, MYO9B, LFNG, TDH, KTI12, ADPRM, PKNOX2,
OSGIN2, RHBDF2, LRRC14B, MORC3, SBDS, TXLNB, TRAPPC3, OVCA2, DKKL1, PYGO2, RPEL1, JMJD8, A4GALT, MZT2A, CLEC4A, SMPDL3B, PRELID1, GM2A, ABTB1, ZFYVE9, DNAJC18, PCGF6, RARG, CCDC77, RIMS3,
TAF5L, USP35, MTCL1, USP28, GALC, UAP1L1, PEX6, SOWAHB, MINDY1, ZDHHC14, NCS1, CCDC134, PCGF5, H2BC12, ATP6V0A1, STRIP2, PPP1R8, RPL19, ATXN7L2, STOML2, GALNT4, CSF3, RBM27, MYO7B, VPS13D,
ACTR2, AK4, CTH, CRB3, UBLCP1, GALNT2, SCML2, SCN4B, IARS1, HJURP, ANO5, ULBP1, MSTO1, GRAMD1C, CAND1, ENAH, MED24, TALDO1, FGFBP2, ZBTB43, UTP4, PUM1, ARHGEF19, IL17D, SYT7,
MED16, DTNA, ARHGAP15, CYB561D2, FRAS1, SLC12A9, SULF2, ABCG1, ZDHHC16, ZNF709, C20orf141, ZNF687, KIF26A, MLLT6, FHIP1B, EPHA4, DPF3, ATL1, HCN2, SNTB1, SLA2, USP2, OPHN1, RBBP7, TCF4,
ZAP70, ST6GALNAC4, TUT1, PURG, NDUFB7, PCYT2, BCO2, TNFRSF4, RPL13A, MDFI, MMS22L, NFIC, DUSP7, SLC9C2, TBX15, KIAA0753, IQCC, SEZ6, PTRH2, DLGAP2, POLR3E, FXN, TMEM8B, EXO1, PAPSS1,
FBXW7, PPP1R2B, RNASE7, SEL1L3, HOXC6, PHF21A, GGA1, USP38, CCDC125, HP1BP3, CIRSR, PIGQ, GDPD2, HLA-A, ISOC1, BCAS2, SH3BGRL, AVL9, GTPBP8, TSPAN11, ZDHHC13, EFNB2, SNRPA1, ANKRD11, MEF2B,
SSB, ZNF554, TRAV8-3, NSG2, ZNF670-ZNF695, YY1, SLTM, LRRC8A, ZC3H7A, MTF1, CCNC, CFAP97D2, FANK1, LMBRD2, ECM1, USP48, TRAPPC6B, UBR5, ZNF800, HARS2, FOXH1, TRIM52, BICD1, ZMYM3, NPFF,
WDR53, LNP1, MARCHF6, GRAMD1A, RETNLB, STK25, U2SURP, SMYD3, UCP2, PAH, ZSWIM9, FGF8, POGK, GARS1, CD58, LEPR, TBL1XR1, COXFA4L2, NR4A3, CAMK1, IL27RA, DHCR24, ZFP91, SCARF2, NT5E,
RWDD1, MRPL16, TMEM11, ZDHHC21, ZW10, ZBTB32, DECR2, PFKFB4, AGMAT, URB2, CAND2, ZNF862, UBB, ETV3, TMEM216, HIRA, OGN, TOPAZ1, C20orf96, XPNPEP1, CEBPZ, SLC2A6, SAMSN1, ROBO3, GTF2H3,
P2RX1, CRYGS, RND2, HSD3B7, COX4I1, PELI1, IRAK1, TRMT1L, CENPU, ZBED4, TBC1D20, SENP7, SPRING, GFAP, SENP8, TIGAR, UGDH, SUSD6, GTF2E2, ARVCF, PLCG2, TMEM97, RNF38, TRBJ2-7, TKTL2,
SAMD12, APTX, DENND2B, KLHL26, ALDOC, GPCPD1, CILK1, TNFRSF14, CD69, S100A8, ZNF568, PCF11, CAVIN3, ZNF827, ANXA7, GABPA, EIF6, MRPL30, HLA-DPB1, MYNN, ZNF107, KLK4, FOXRED2, SIL1, TRAV5,
TGM6, CIMIP4, NECAB2, VPS33A, MRPL28, COPS7A, ITFG2, MINK1, CADM2, UNC5B, GOLM1, YAF2, SNCG, SNAP91, RALA, RAB10, SLC24A1, ZNF576, RIMKLB, CRTC3, ZNF561, ZMYND8, FAN1, TRIM28, SLC22A4,
MAPDA, RAPGEFL1, FOXJ3, CRYBG3, METTL21A, LCN8, PERP, NPRL2, TPRKB, CYP2W1, UPF1, SON, EIF5A2, GSTK1, NFATC4, ESR2, SQLE, DCLRE1B, CEP120, CCDC136, TCP1, LAMA2, GLIS1, ZNF263, GINM1,
ARGLU1, ZNF786, KATNIP, FAM135A, COX7C, PSMD4, RESF1, TYW5, GPRC5B, TRIM46, CENPT, SLC39A13, TNFRSF1A, DNAAF3, MOV10, EDARADD, TMEM14A, TMEM150A, ARHGAP19, EIF5A, PNISR, RB1CC1, CCNI2, RPL13, KHDRBS2,
LAS1L, PLEKHN1, NT5C3A, BAZ1B, ARHGAP33, SELENOV, ZNF791, TLE6, PGBD4, NOP14, ADSS2, PPP4R1, INTS9, PREP, INSM2, NDUFA6, IGKV2-28, ETV2, IL17REL, ZBTB16, RAD54B, SLC71A3P, ICMT, ZFTA, PRB2,
STEEP1, RET, NKIRAS1, KPNA4, IGLV1-44, SCUBE2, NAV1, ZPBP, BBS1, MAN1C1, BBS4, ZBED1, PLEKHO1, CSTB, SCARF1, GFER, EXOSC9, PSMG4, CCL15, CLEC19A, C1RL, CASP2, MIS18BP1, NPB, DYNC2I1,
SNRPE, GLYR1, PRSS55, NFKBIL1, AURKAIP1, MDS2, RREB1, SYNDIG1L, MTRES1, MORN5, CHI3L1, RBM34, TGFB1, ANKRD36B, PRKAR2B, KLHDC10, TSPAN17, BUB3, KCNK13, SLC39A11, RABIF, SMPD2, ZNF891, NSMAF, DCTN2,
PHIP, CITED1, PCGF3, CIC, ITGB3, EIF2AK4, KCNMB3, PKMYT1, OXNAD1, RAD21, H2AC21, MICOS13, AP2A2, CHRNA5, FBP1, C19orf48P, IGSF8, MBOAT4, SCRN2, CENPC, NISCH, KIFC2, RIPOR2, FTCDNL1, FARS2,
PCDH9, DPM3, ZFR2, STARD7, SRF, MAPK14, STIMATE-MUSTN1, TMEM179B, TBC1D31, NYAP1, CLIP3, SLC38A2, RFNG, GRIN2A, LZTFL1, TFAM, SOCS5, C2orf76, POLR3G, IGF1R, NOXA1, ANO1, IL12RB2, LSM6, PTRHD1,
LGALS12, AATF, HRCT1, CDIN1, PAIP2B, RAD54L, MME, ADAM22, CLYBL, INSR, GRIA1, ZSCAN29, ZFAND3, VMP1, CCDC200, MTRFR, CCZ1B, RBM47, SLC23A2, APEX2, PRRT3, TRIB2, XYLT2, NOC3L, SYNJ1,
SOCS7, PMPCA, TTC21A, PAK1IP1, IMMP1L, MAGOH, PKD2L2, AKTIP, CMKLR2, TBCE, MAP2K3, HNRNPA2B1, TCAF1, GRHL1, RBBP4, MT-CO1, SBF1, FUBP3, COPZ2, DLEU1, ZNF518B, ADCY7, LYN, LAMB1, MTCL3,
ZFP57, NOL8, LHX6, RC3H2, RWDD2A, ACVR2A, MDGA1, RSPH6A, PTGS1, INSIG1, KRTAP5-8, VRTN, TNS2, FERRY3, STX12, BNC2, HMOX2, LYPD5, GNG13, ZNF283, CFAP119, MCM10, GLI4, LSM11, EIF1B,
VNN2, ERMP1, ZNF501, DYRK4, ARF4, CHMP1A, HSPE1, TGFB2, MTRF1L, SPON1, CSNK1A1, HERC5, AIFM2, MTNAP1, CMTM6, SLC8A3, WASHC3, NEURL3, TMEM278, HSPBP1, CYB5B, NFIL3, PDK1, VPS35, KDM2B,
NANS, KCTD13, MANF, SPTSSA, AACS, RCC1, FANCE, ELOVL1, ADNP, MRPS15, CDK12, HPX, TIRAP, SEL1L, RAB24, FABP6, NOP56, C7orf25, PHRF1, UFD1, MAL, RAB11FIP4, LRRC37A3, MYO16, KHDRBS1,
IFITM1, KLHL22, LPIN2, CSNK1G3, ANP32E, KCNIP1, SEC22B, ARPC2, DUSP18, S100Z, KLHL12, RTL5, CDC37L1, ELOC, PKM, THG1L, WBP4, UVRAG, FPR2, TIMELESS, CHERP, DACH1, ERCC3, FAM234B, FSAF1,
TPRA1, NDEL1, SPCS3, GNA15, PDXDC1, INF2, SEMA6A, GRSF1, ZNF333, MAP3K13, SYCE1L, ALS2CL, ZNF354A, XKRX, TUFM, CC2D2B, RPAP2, SLIRP, ZNF343, SLC35E4, IL9R, BLOC1S6, ZNF180, CFP, CFAP69,
MBNL1, RMND1, ZNRF1, IGLV7-46, EIF2AK2, TFG, RAB44, MRPL33, PGS1, NECAB3, PANX1, ELF4, UBALD2, NAXD, YWHAH, IGFL4, LRRC32, TTC23L, ESD, RAB13, CISH, ZNF610, DUSP23, TMEM18, HBEGF,
OR9A4, SSH3, RFC3, RPS19BP1, UROD, NT5C1A, CGAS, PHF11, ASTE1, AHCY, PCED1B, BEST1, PSME2, MPLKIP, DYNLT2B, PRKDC, LMO4, GJA3, UBE2C, FBXL13, PORCN, SDC1, BLOC1S2, RNF19A, PDGFA,
MYCL, MAP3K6, CRIP1, THBS4, HAUS6, GRIN2C, NARS2, POLH, SNX29, CLK3, PAGR1, SRMS, HSPA1B, KLHL33, PABIR2, CCDC59, HDAC7, CASS4, ATP7A, ENTPD5, HSPA1L, GDF15, THNSL1, HVCN1, BAIAP3,
MTLN, PEA15, TXNDC17, FBXO5, KAT7, PRSS56, DTL, FBLIM1, SLC9A8, MAP1LC3B2, F2RL3, DMBT1, SH3KBP1, CTDSP2, GFOD2, MYD88, ATP6AP1, MIA, ZFP36, COX17, HENMT1, THUMPD2, IL11RA, PDYN, KDM6B,
C1QL3, ACACA, LY75, MOSMO, MYO1D, MARCHF4, IL17RE, DCAKD, PCBP2, ANKRD26, ABHD14B, EPHA6, PIK3C2A, ZBTB42, KCNC3, TGIF1, TXNDC11, TMEM263, CDKAL1, WNK1, FUT6, ATG101, HOMER1, ZFP36L2, PLEK,
NAV2, CLDND1, FIMP1, ABHD13, SF3B6, ATP13A3, CD44, NAT14, HNRNPM, GPATCH11, PUS7L, IDI1, NUP133, LANCL1, MIEF2, LCMT2, TMEM141, ZCWPW2, ZDHHC20, YIPF4, PIGW, NCAPD2, CD70, HARS1, NOS1AP,
TXLNA, DYNC1LI1, CD109, ST3GAL1, MMP2, PGLYRP4, PDE9A, BPI, TAF13, CFAP263, POLB, RNF10, ARHGEF39, BECN1, ABCD4, AAMP, VDAC2, DOP1B, ZNF614, BCL2L1, TRBV5-6, H3-3A, AK9, PIWIL4, SLC25A43,
BOLA1, VAC14, ZNF787, GRHPR, AGA, CAPRIN2, BTAF1, SLC25A23, TTC24, THEM4, FAM221A, SPATA20, FAM114A2, VPS33B, TRIM13, PIGO, MRPL49, FAM89A, BBS10, GALNTL6, MBNL2, C2orf72, SPRED3, TECR, CUEDC1,
MDK, ACADS, MIP, TNFRSF10A, CENPP, SLC2A2, SLC66A2, GADD45G, RAB3GAP2, CACNB1, RAMAC, KSR1, SANBR, CENPA, POLE, RPL41, TOR4A, TMEM91, DONSON, EIF2B3, ETF1, EXOG, ARL14EP, SRM, IZUMO4,
PPDPF, DNAJB14, MAPK6, SNX10, SIK2, IGFBP7, DENR, SRSF4, RAP1B, VSX2, CSF2RA, SORBS1, CYRIB, FAM47E, SEM1, COQ9, TMEM126B, ZSCAN22, C8G, POLR1E, TMEM25, LMTK2, GOLGA7, STAT3, DYNLT3,
TNFSF13B, ENOSF1, TTLL10, TRABD, TTC3, ZNF277, SNAP29, WDFY2, DSCC1, IER2, NIPA1, TOB2, COXFA4, CDC42EP2, PPP4R3A, RIOX1, TMEM214, KLHL21, PIGBOS1, PRIMPOL, RSU1, SLC39A8, SLC35A5, MAPK8IP3, TBP,
TRADD, NUP107, OSGIN1, SUMF2, BIN2, RFTN1, MIER2, TROAP, TMPO, MRPL41, FAM110D, USP34, PSMB1, UBAP1, CYP11A1, RARS1, EMILIN3, DCBLD2, NDUFA11, NOL6, FGF2, MAEL, CNOT6, DAPK2, MMP28,
HLA-C, AXIN1, PTDSS2, TMC4, NAB2, OBSCN, POC5, RNASE4, HSD17B3, ZNF316, BCDIN3D, MSL1, TEF, PTCD2, MAN2B2, FBXO48, WSCD1, TLE1, SYDE2, USP16, DAO, PRPF6, NUDT2, ASPHD2, CGREF1,
MCRIP1, SUPT7L, KDM7A, NOTCH3, RASSF7, MKRN1, TDRD3, CTDSP1, SLC67A2, C5AR1, TNFRSF11B, ERN2, CYLD, AK1, CARD8, SLC25A24, DDX3X, IFIT2, LARP6, LIPT2, TOR3A, TIMM50, CTNNB1, RAB42, SMG1,
GEMIN2, DHRS11, SYNGAP1, NCOA6, TP53I13, ATF2, TMC6, LZTS1, KRI1, PRRC2A, GPR21, TMEM240, SLC19A1, MCM9, SLC25A26, ARPP21, ALG6, CELF6, MGAT4A, ODAD1, C12orf60, DLST, NPR1, BTG1, TRAJ48,
KLLN, COASY, ZSCAN31, ISCA2, CCDC124, DHFR2, ALDH7A1, PACRGL, NKAIN1, CTPS1, RGL3, NUDT8, BCAT2, COA3, BRAT1, ZNF33A, ACTL10, FLOT2, TLR5, LRG1, CMTM8, NEFH, BDH1, BAIAP2, KANTR,
TNFRSF1B, SPTLC2, MTHFR, PISD, LRRC24, LRRC46, TFB2M, ERO1A, NFYC, CTCF, AP2B1, PSMD1, SLC16A7, LRRC25, KNTC1, HNRNPUL1, SIRT3, PPP1R16A, RPS2, SETX, EFCAB14, MLLT3, SRD5A1, CCNB2, ALS2,
PRSS27, PLEKHA4, OFD1, DCT, ABI3, BMI1, SPATA12, CPSF1, MAP4K1, RFX1, CDK5RAP1, GMNN, ARF1, POLK, HIF1AN, COLGALT1, MKRN3, USP12, WFDC3, KCTD20, C19orf73, ACYP2, JADE1, TAB3, HYCC1,
CKAP2, MRPS12, TMEM14C, FAM171A1, IK, VPS37A, GBGT1, CPNE3, NBPF15, GOSR2, REEP5, SNX13, SYK, PIK3IP1, ZCCHC3, RPS6KA2, RANBP1, GADD45A, PIAS4, SAMTOR, PPRC1, ESPN, EPB41L5, CLTCL1, MAPKAP1,
PSMC3IP, PLCXD2, LYG2, HDHD5, AGGF1, GMIP, PGBD1, SMARCD2, HMGA1, LRRC73, CEP295, SRP14, LLPH, USP36, NDUFB5, STX8, PEX26, DPYD, DEF6, ARHGAP45, HMGCS1, FSTL4, SLC48A1, TSC22D3, POLRMT,
INPP5A, ANP32A, PTCH2, HRAS, TERF2IP, SMURF2, MYO1E, ATOX1, FAAP24, PDZD2, RTL8A, JARID2, DYNLL2, ADAM11, FGD6, ALDH9A1, TCEA3, ERLIN1, TRIP4, PRICKLE4, FGF16, GPR35, ANXA9, SCAF11, HSPBAP1,
MORF4L1, CHD2, PARD3B, EIF4G1, EEF1E1, CORO6, NTN3, TMEM106A, CYP1B1, DNAJC1, ILDR2, ADGRV1, INPP4A, HGD, RABEPK, FUBP1, NIPAL2, TSTD2, SERAC1, SLC43A3, TRAJ52, SREK1IP1, DDHD1, RPUSD4, FJX1,
P2RY1, CHP1, ADCY9, RBM5, ITGB6, TMCC2, HDIP1, SNRNP27, DNMBP, AFDN, AHCYL2, LAT, CCDC63, BTBD2, TGFBR1, CD22, SUGP1, HGH1, GOLGA1, SAFB, SPECC1L, THSD8, NUFIP2, RAD17, TMEM42,
CCL19, TACC2, C2CD2, TTLL9, NHSL3, RRP15, RNF207, UCHL5, HEXB, PNRC1, DDR2, TMEM268, DCUN1D3, PIP4K2C, MMRN2, TNFSF14, DGKQ, NRIP1, MED31, IGLV3-10, PLEKHA1, ARL6IP6, RAB26, PDIA3, CHCHD2,
LSS, LY6E, UBA2, AZIN2, CYB561D1, MYO1H, CXorf38, CHRNB2, GTF3C4, ENO2, RFPL2, TXNL1, ZNF606, DNAJB9, MRPS24, SUGCT, GCSAML, SUCNR1, KDR, GPX1, SLC25A12, TMTC2, GRAMD4, FAM174A, PAG1,
KIFBP, MAP4K5, MYMX, ACAP1, POU4F2, FIS1, DNM3, EID1, AHDC1, USP31, IPMK, MED23, MBLAC2, NUDT5, GBA1, BMERB1, RNF150, TOX2, SRSF1, QTGAL, TAFAZZIN, DCDC2B, NUDT15, PRR12, EEIG1,
MYO7A, C6orf47, FKBP5, NDUFS5, FUT4, RPL7, DPM2, LYPD6B, ENGASE, CCDC107, CCL17, TRAF3IP2, RABGGTB, RGP1, FOXL2NB, ENO4, CHFR, LONP1, EIF4A2, SMURF1, ILRUN, AGBL5, VWA1, ATG13, SMTN,
SLC5A3, TMIGD3, RBM4, NF1, COMMD3, UAP1, EEF1AKMT3, PIPOX, SIX2, ATP6V1E2, TRPV3, ARIH1, KNL1, CNTNAP4, KLHDC8B, CWC27, PLD2, TSSK3, MAP3K8, KLF4, SDK2, CD19, DNAJC3, COMMD5, ENO1,
CCNJ, ERVFRD-1, PET100, GALNT5, TRIM59, MUS81, C2orf15, TMEM184A, PRRC2C, RAG2, TAL1, ORC3, UBR3, SIM2, FRMD4B, HSBP1L1, MMP25, ZNF774, ZBTB44, LRIG1, TMEM167B, PABPN1, ZNF23, GPR18, HMGCL,
GTF3A, NCSTN, CEMIP2, PSMG3, HECTD3, ZNF91, DCP2, KEAP1, FAM117B, HDAC10, SLC15A3, MINPP1, SLC35B4, PDLIM7, TRAF1, MSI2, WAPL, ANKFN1, JDP2, PVR, PEBP4, SLX4IP, VSX1, ARL10, ZNF670,
CHAC1, NAB1, TBC1D12, SEC61B, LBX2, ZNF773, BRIX1, ACTN3, ECPAS, CDC37, PCGF1, QRICH1, FKRP, BABAM2, KATNBL1, CENPW, CHML, LAMP3, STAG2, SHISA5, TMEM165, RFX7, COL1A1, BCOR, TMBIM6,
TP73, RNF138, ISOC2, CLINT1, DUSP22, ITGAV, AGXT, PTPRA, FFAR4, UBTF, PCDH10, PFDN4, NHLRC2, RGS16, CRNKL1, MEGF8, ANXA2R, DNAAF1, ERICH6, NUDT22, ZFTRAF1, FNBP1L, ZNF662, CD6, DNAI1,
SRGAP1, SSR3, MYL3, SPINT1, POLD1, GATC, RARS2, WBP1L, PHKB, GADD45B, GPC2, RBL2, RNF135, USP24, PWWP2B, TSHZ3, POLR1H, AGAP2, LEMD3, SPAG6, PSPC1, PCNX4, ZNF599, MAT2A, CHIT1,
ZSWIM4, ABCC4, PATZ1, CLC, COA1, MAP4K2, AHI1, CLK4, NEK3, SCO1, MAX, KIF14, BNIP3, CCDC12, SLC29A1, GAD1, SHC4, GAS2L1, CRIP3, PRPF8, ALDH6A1, NUDT9, EDN2, PCNP, ALDH18A1,
CPNE8, PCSK1, HLA-DRB5, LSM14A, CD101, RUNX1, YIPF3, SLC25A46, KIF5A, GPAT3, OSR2, LIMCH1, BAZ1A, IKBKB, REXO4, PIK3R4, LY6K, RAC3, PTGR3, TENT4A, ATF7IP, XIRP1, NGFR, SCFD2, ZNF546,
PLGRKT, DDX11, PDIA6, NUTF2, UBN2, IGLJ5, TSPAN10, SLC3A2, CEP128, ANKLE1, ASAP1, UHRF2, WRAP73, HROB, TNFRSF19, ZNF785, TSPAN1, YAP1, EME2, FASTKD5, MICU1, C17orf67, PDCD6IP, ELOVL3, MC5R,
BRI3, SLC16A9, SKIC8, SYN1, OGDH, DESI2, TPRG1, KDM4B, FGF17, CMC2, RPTOR, BAP1, HMCES, PRSS22, FKTN, LEPROT, SLIT1, ZNF382, SLFN5, HLA-DOA, NKG7, MEPCE, GABARAP, MICU2, WBP2,
CXCR3, WDR4, EARS2, EFHD2, KLHL8, CHCHD4, TOPBP1, PIK3AP1, DDX56, CFAP57, TYW1B, CLEC16A, EMSY, CRK, SMIM19, ZRSR2, RAB5A, PRMT7, CUTC, NOCT, CZIB, ADAM17, LRRC57, UBE2B, HGS,
ZNF345, CLCC1, SPIDR, LIME1, FBL, TNK1, SYCE2, NOTCH1, SCN3B, CDC45, CCDC174, JUNB, TBC1D30, KMT5A, UBE2O, IFFO1, NDUFA13, CTRB2, PSD3, DYNC2H1, RASA2, ZNF44, RAC2, HEATR3, SMG8,
AXL, FAM168A, LTAP1, SMAD2, CLCN3, SLC25A42, PRSS16, UPP2, RANBP9, ST3GAL6, PAX8, AKR7A2, OCSTAMP, KCNC4, TLCD3A, FASTKD1, PIKFYVE, AKR1B15, PITPNB, APC2, CROCC2, COBLL1, PREB, FXR1, LTV1,
RABL2B, SYVN1, LPGAT1, MSH6, ACTR3C, SYT16, CHURC1-FNTB, STBD1, MAGI2, LSM2, SGPP2, EFHC1, TRAJ11, KDELR2, MORC4, CRAT, POLR2C, SLC19A2, DCAF17, NCDN, ATP1B1, AFAP1, RNF130, PARL, PGBD5,
CNTN2, MPV17, CLIP1, ZGRF1, WDSUB1, BET1L, UBE2E2, NBN, SPAST, C17orf58, HHIPL1, NOX4, DFFB, SNRNP200, PARP8, SKIDA1, CLN8, LINC02961, ZNF417, SCGB2B2, ZKSCAN5, CCDC30, WAS, CCNE2, BUD23,
ARSK, ARTN, DRAM2, TSLIG3B, USP47, TCEAL1, ISL2, SATL1, MVP, EIF1, RBM8A, TEN1, PRDM14, ZNF341, ZNF420, NFATC2IP, RAN, GALNS, ALOX5, NEU3, USO1, RTKN2, APOL4, KLHL18, BNIP3L,
AQP6, METTL1, EPHB4, ZNF669, STT3B, MAP2, CEPT1, NAPB, SHLD3, ZNF688, SEMA3D, DTHD1, TBXT, MANBA, SPIN3, PAX5, RBM22, TTLL5, ZBED11, FZD7, GLS, USPL1, ZNF350, RPN1, HDAC1,
ZNF569, MED14, ANAPC5, AQR, GSTO1, NDRG3, ANO10, ARL16, ACTR1B, STARD10, NDST3, XRCC3, WDR25, LTBP3, PHETA1, DMXL1, VRK1, LOC730098, PTPN2, EML3, AIFM1, TIGD3, MAP1A, POM121L2, TM2D3,
ZNF302, SCAMP2, CDC23, GPAA1, TUBA8, LGALS8, KLHL9, SBK3, AGL, NTRK3, RNASE3, EFR3B, STEAP3, ZNF557, LRRC20, TMEM235, IL17RC, ATL2, DHX29, THOC2, SWAP70, PDIA4, TSPAN33, DESI1, OSBPL11,
CSRNP2, NDUFAB1, EIF2S3B, CBLB, LPCAT3, GSDMA, TRAPPC10, RITA1, PPCS, GCHFR, ARMH3, TSPAN16, LRRC14, SLMAP, HCCS, ISCA1, NUDT6, MFN2, HLA-DMB, DPP8, AKAP10, VMA21, PCSK4, SLITRK5, DSP,
MED19, TNNI1, MBD2, ADRM1, MYOF, OPN4, ADH5, ISG20, TMX1, RRAD, SLC4A2, GALNT12, TRIP12, CACNB4, GSDMB, CAB39L, ATPAF1, CDH23, XIAP, VAV1, TEX22, DMKN, PTMS, RHOD, COX7B,
IDH2, HDAC9, DIS3, REC8, DNAJC16, SLC25A30, ABCF1, WFDC1, BLTP3A, KAT2B, ZNF133, ARL2-SNX15, CHD9, NDUFAF5, SHISAL2A, NXF1, DNLZ, SUPT3H, GPHN, SSUH2, CCDC34, GALNT3, SLC25A51, RASGRF1, AGO1,
NFAT5, ARHGDIG, AMN, MRPL13, ZDHHC15, NAA20, ZBTB12, VPS72, COL27A1, NFIB, SPATA1, WFS1, PPP3CC, ZWINT, S100A3, GMPS, YWHAE, MRPS28, DAXX, FUZ, KIF18A, NHSL1, TNKS, KRIT1, C19orf85,
SREK1, GPHRA, FBXL14, NUMB, IL10, EXO5, ERI2, FAM86C1P, CORO2A, CXCR4, MAP3K20, EIF4E, LRRC4, SLC26A2, LONRF1, GALNT9, S100A13, TRAV38-1, XPOT, PPP1R13L, WBP2NL, CCDC188, CHRNG, PROB1, PROCR,
UBXN6, AQP10, IL4R, CEP68, CMBL, NPHP3, LARP4B, ERGIC2, RTEL1-TNFRSF6B, SLC27A1, BIRC2, CD300LD, ANKRD13D, ADAMTS12, SLC25A36, ZMAT1, H1-3, TNFAIP8, TESMIN, PHKA1, SULT1A1, OTUD7B, MTMR12, AFTPH, A1BG,
BOD1, C1QTNF8, NCKAP5L, CCDC149, CNNM4, FAM50B, CYC1, ST3GAL4, RNF26, POLDIP2, IKZF1, TMEM170B, HAUS2, PRND, HPSE, SLC25A19, ZNF512, C18orf32, TMEM35B, HNRNPD, VWA5A, TMEM185A, EPN2, DHX57, LETMD1,
GCC2, RBM18, NSMCE2, CWC22, TBC1D17, FOXL2, MIA3, RHOU, CHST12, KLC4, LIG3, TOMM40L, FAM169A, FBXL16, DOK2, GART, ASCC2, UCK1, HMCN1, ACAD10, TTC7A, CCL25, KBTBD4, TWSG1, TEPSIN,
HM13, MYCT1, XXYLT1, H2AJ, RDH14, INTS7, PRF1, TMT1B, PML, GOSR1, COQ8A, LOXHD1, ISY1, RHOQ, STAC3, SYAP1, KBTBD3, EMC8, MTG1, TRDMT1, ARHGEF11, TMX2, METTL27, MGST2, CDC20B,
DGCR8, HSPA2, KPTN, GRK3, EHD4, CLDN16, ZNF83, CXCL1, TYW1, HECW2, USP30, NDST2, ETHE1, AMZ2, ZNF331, PTK6, PHLDB1, MMP24OS, CDC26, POLR2G, CCNT1, PEX5, SLC75A1, ITIH5, ADPGK,
SNRPB, CAPN14, NOL11, PLA2G4C, FAM187A, SLC46A1, PSMA1, PPP5D1P, KIF21A, ALAD, IGSF9B, EIF3H, MARS1, GLUL, PLB1, TMEM130, ATL3, NCK1, ZFP41, TICAM2, TTC6, FNTA, TRGJ1, KCTD3, SGPP1,
ARID3A, KLHL2, TOB1, IGHJ5, PTMA, SEMA3G, SMOC1, PYGM, SCLY, PCOLCE, ZNG1A, KIF1C, NINJ1, EIF2AK3, RGS2, REN, TRAF2, ATP6V0E2, THOC5, NIP7, ANKRD20A4P, NPHP1, ZCCHC18, RPS15, SNX1,
RILP, F8, TTBK2, RPS25, ANKLE2, TONSL, CNOT12, DCTN6, ST8SIA6, PITPNA, CIAO2B, EZR, TMEM82, SFXN4, ZCCHC9, CTF1, ABCB6, TNNI2, ADORA2B, ZNRF2, SIN3A, TJAP1, SLCO1B3, ARL6IP1, DVL1,
LARP1, LRTM2, TCEANC, GUCY2D, CDKN2AIP, LGI4, NTNG1, RNF121, FKBP15, RGS9BP, ILDR1, WNT9A, LINGO4, SAXO2, GCDH, TSPOAP1, PHOSPHO2, TARDBP, ZNF701, SYCP2, THOC6, TRAPPC2B, EGR2, VHL, GNAS,
ECSIT, MAT2B, INPP5E, CYP2R1, PDCD7, PIGS, COCH, FLOT1, ARID4A, PER2, BCL6B, DHRS3, RFC4, CABLES2, CYREN, KDM3A, KRT79, EDEM1, ACAD11, ZNF48, RBBP9, HNRNPK, GPX2, RPS12, ZNF202,
KLHL4, GAS2L3, GLMN, TGM2, GRB7, ACAA2, KCNG3, NKTR, SNRPN, FSD2, HMSD, SECISBP2L, NEXMIF, AFF2, MYL10, KASH5, PKIB, RAI1, CAST, RBM45, MCF2L2, EXTL2, IRF2BPL, IFT172, RNH1,
CUL5, GDE1, RTP5, CTTNBP2, SWSAP1, ASIC4, DLGAP4, ANTXRL, RNF126, KMT2D, DHX36, ZNF174, PYGL, TNFRSF10C, UBXN2B, PSD2, APOL2, SH3BGRL3, ZNF282, ZNF845, MYBPC2, MFF, WBP1, CALM2, NSL1,
KIF17, PPP3R1, MYOM2, EXOC4, FOXO6, LETM1, CSTPP1, SIGLEC15, OLFML3, TDRD7, TMF1, ELOA, MOCS3, ATAD2, MYPOP, SOX9, USP18, CFAP58, C8orf74, NFS1, GLRX3, IGLV6-57, THAP7, C22orf46P, P4HA1,
CKS2, SCOC, ATP6AP2, AGPS, FCRL5, CFAP210, SLC2A11, TMEM161B, BCAP31, FBXL6, ADGRD1, GNPNAT1, TARS2, SNRPD1, HOXB2, VMA22, ABHD4, ZMYND12, MDH1, ELOF1, TBC1D10A, DNASE1, SKAP1, TMEM260, MRPL19,
INAVA, SDCBP2, TMX3, GPR19, LXN, MTA2, CLEC11A, WDTC1, IL13RA1, MASTL, SPTBN4, SPRED2, KANSL1L, SBNO2, NDUFS7, UQCC4, IGLV1-47, RBAK, RASSF4, GLCE, HEMGN, SH3BP4, MOB3B, NEO1, FANCC,
SDHB, PHGDH, ATP6V1G2, NSD2, DHX38, SLC24A3, CEBPE, USP27X, YARS2, GCH1, DRC11L, EEF1AKMT4-ECE2, OCEL1, SLC2A5, RNF181, SCIMP, TTC39C, PKD1, HAPLN4, PRM2, DHX32, POP5, KIT, MFAP2, STK36,
ATG12, PGM1, CCDC192, MRPS35, TSPAN13, PDSS1, IWS1, E2F7, ARHGAP6, ALPK1, DENND1A, C8orf44, RPL39L, BOLL, CYB5D1, WTAP, ZBTB45, YTHDC2, RNF212, NOLC1, CFAP97, SLC38A9, CKLF-CMTM1, SDF2, SLC33A2,
DCUN1D1, INTS10, NGDN, HES2, C2CD2L, ASS1, APOBEC3G, GKAP1, GPR151, IFT88, PDXK, NACC2, KMT5C, KISS1R, WBP11, RDM1, UTP15, GPR68, GPBP1, HSPH1, RRAGA, BCL7B, NUF2, QPCT, DOCK11,
DNAH12, FBXO3, ASTN2, FN3K, FAM124B, ESM1, WDR18, IMPDH1, PKD2, SLFN14, EDNRA, NBEAL2, PTBP2, HACD4, ERCC6L2, DTWD2, TDRD10, KATNA1, MAP7D3, SLC25A29, CTIF, HGFAC, C3, LGR4, PEX1,
NBPF26, NAPRT, MAST3, PLXNB3, ZNF329, MED17, FOXM1, MSC, GRAMD2B, ZNF324B, PADI4, CYGB, ZBED3, NUDT1, FAM131A, KCNIP2, PIM3, RPS6KB1, ZNF638, LBHD1, CDYL2, CDK19, RPL28, DAND5, ZNF445,
ARMC6, TJP3, ARL8A, FGF1, TTLL4, STK16, PIERCE1, PLCH2, ASB3, FAM194C, COPE, MCUR1, PPM1F, HSD17B10, KAT6B, LYSMD4, DYNC2I2, GMNC, ZNF780B, SMOX, SFT2D3, ZNF121, SLF1, CD86, COMMD4,
ARL1, LRRN1, ATP2B2, EPG5, ZFP69, COA6, CEACAM21, RAP1GAP, CCDC150, ZNF248, ZNF846, STAT6, TBPL1, ERICH6B, MRPS33, PIGP, DCTD, GPSM3, PEX11B, LMAN2, RNF31, CTNNBIP1, SLC2A4, ZBTB7A, NTAQ1,
RNASEH2B, SLC35A2, PPM1J, CLMB, NDUFAF3, IRGQ, STX4, EFTUD2, PIGB, NCF4, ZNF608, CDC42EP4, L3MBTL4, CNOT7, RDH13, CXorf58, S100A9, ABHD6, NOXO1, CTC1, POLM, TTC27, USP42, LRFN2, TRMT10A,
IGSF11, SLC39A6, HMGCR, SYT14, VPS41, DNTTIP2, C1QBP, RPL36, DNAH10OS, MAFG, ESYT2, SPSB1, WDR5B, TMIGD2, ISM2, RPAP1, FUNDC2, MFHAS1, EEF1D, ZNF575, ELOVL5, SYNJ2BP-COX16, BTNL9, ECH1, ABCA12,
TAMM41, P3H4, RENBP, COL5A1, FIBP, PRMT6, INPP5F, VPS37D, KIAA1143, PDLIM2, ATP8B4, AFG3L2, LST1, DTWD1, NCAPG2, ZBTB47, SPNS2, CLECL1, HMOX1, OAS2, DTNB, CHRNE, ZBTB6, MRPL47, SFXN5,
SMIM24, SLC2A9, RETN, PGK1, SP9, ANKRD17, ARHGEF37, E2F8, NKX6-3, SAXO5, CA5B, RFC2, STYX, DOCK3, DOLPP1, ILF3, FAM229B, SLC35A4, TMEM221, UTRN, TIMM44, EXOC3L1, ISM1, NR1H2, LSM1,
DCTN5, ARHGAP12, TM7SF3, GPLD1, STX1B, IBA57, SREBF1, RPL7L1, RFWD3, CMC4, PANK3, SETMAR, RAB40C, MGMT, FAM120C, ATXN7L1, GFI1, WDR5, FYB1, ARHGAP23, AAAS, RNF8, JPH4, RTCA, DIPK1A,
ZNF830, MMS19, IGKV1OR2-108, CHST11, AARS2, MAP3K14, RIOK3, MMRN1, MYH9, CCDC42, ARF5, SSC4D, UMAD1, GSDME, HUS1, DEAF1, GTSE1, TRGV9, BTD, MALT1, VWDE, RPUSD1, SULT6B1, PIGT, IFI16,
CDC42BPG, SLC10A2, PHF6, SRR, SLAIN2, SURF4, RXYLT1, TAF1, HS6ST1, APEH, SIDT1, TREX2, LDLR, LCN15, ANKRD55, BTF3, TRAV14DV4, ZNF799, TMEM258, COQ10A, ORMDL1, LTA, KIF2A, SPATA7, TMEM271,
MB21D2, RHOA, ANKHD1-EIF4EBP3, PHYHIP, PCSK6, PCMTD2, ACHE, FREM3, RAP2A, NAA30, MB, MYH11, FMC1, SOWAHD, ITGA7, CDH17, ZNF384, C18orf21, CASTOR3P, C8orf33, YAE1, POLR1D, SCYL1, CILP2, CHUK,
NR2F1, WDR62, FKBP9, ACAP3, GLDC, ARRDC2, TMEM115, EEFSEC, CCND3, STK40, CDKN2A, PFKM, CS, BRD9, ATXN1L, DBT, RPL10A, PRR36, NCR2, NOL4L, HK2, SERPINB6, PPARGC1B, TEDC2, SLC26A9,
ERMARD, SDHAF4, IPPK, SHC2, CLDND2, SPECC1, KCNJ12, HDAC2, IFT38, GLA, RPL9, TNPO2, PRKCH, TSEN2, TBC1D23, IGHJ6, RPP21, SORBS3, EPB41L4A, NPTXR, GAD2, CENPV, GSTM4, HINT2, F3,
BMP8B, SMC5, EP300, VAMP2, BCKDK, MANSC1, ZNF79, SYS1-DBNDD2, FKBP4, ITPK1, ATM, AASDHPPT, SLC6A20, UBFD1, TTC8, TPM1, OSBP2, SLC25A6, DAB2, IGLL5, NEU4, KBTBD7, ITGA6, PRKCZ, EDRF1,
TIAL1, GPR85, RTTN, PARP4, POU2AF1, PPFIA3, TIMM17A, DHRS1, LIAS, NDC80, TNFSF13, ZNF706, INHBA, EPM2A, ZFP3, FAM111A, ZSCAN9, LY6G6E, ZNF616, PPWD1, RNF185, COPG2, PDE4B, HIF1A, RRN3,
IKZF2, PNPT1, MTRNR2L1, UHRF1, CAMK2N2, KLK1, CDS2, IMPDH2, MEIOSIN, LRMDA, TACR2, POP7, CTSC, NECTIN1, HNF1B, PKP4, GINS2, DERL2, GTF3C6, TEAD4, LYPLA2, EI24, NENF, GPR82, TRAFD1,
VDAC1, WNK2, CYB5R3, PPM1K, UNC119B, MED21, FCAMR, TP53TG5, CPA3, SMC1B, SPMAP2L, AQP5, TMEM169, FOXK1, ZNF334, MAPK8, KLRG1, KRT17, CYTH3, SLC35F6, HDHD2, PRDX1, CPNE5, TESPA1, PANX2
